Organism: Mus musculus
Source: Enrichr library ENCODE TF ChIP-seq 2015
Set type: target genes near binding peaks of a transcription factor in ChIP experiments
Resource: http://genome.ucsc.edu/ENCODE/downloads.html

Genes (2000):
1300002E11Rik, 1600012H06Rik, 1600023N17Rik, 1700001G17Rik, 1700003G18Rik, 1700007F19Rik, 1700007L15Rik, 1700010I14Rik, 1700016L04Rik, 1700020M21Rik, 1700028E10Rik, 1700028I16Rik, 1700034H15Rik, 1700051A21Rik, 1700069L16Rik, 1700123O20Rik, 1810021B22Rik, 1810062G17Rik, 2010204K13Rik, 2310015A10Rik, 2310030G06Rik, 2310069B03Rik, 2410004B18Rik, 2410124H12Rik, 2610005L07Rik,
2810013P06Rik, 2810021J22Rik, 2810403D21Rik, 2900026A02Rik, 3110040N11Rik, 4632415L05Rik, 4930405A21Rik, 4930426D05Rik, 4930503L19Rik, 4930556M19Rik, 4931440P22Rik, 4933405D12Rik, 4933407L21Rik, 4933412E12Rik, 5430405H02Rik, 5730405O15Rik, 5930403L14Rik, 6330418K02Rik, 6430548M08Rik, 6820431F20Rik, 9230114K14Rik, 9530082P21Rik, 9930014A18Rik, A230070E04Rik, A230108P19Rik,
A330048O09Rik, A330069E16Rik, A630001G21Rik, A730008H23Rik, AA387883, Aaas, Aamp, Aars2, Aasdh, Abca14, Abca2, Abca3, Abcb4, Abcb7, Abcd2, Abcd4, Abcg3, Abhd11os, Abhd14b, Abhd17b, Ablim3, Abracl, Abtb1, Abtb2, Acan,
Accs, Ackr3, Acot2, Acot9, Actl6b, Acyp2, Adam17, Adam22, Adamts10, Adamts14, Adamts15, Adamts8, Adamtsl5, Adap1, Adap2, Adar, Adat1, Adck5, Adcy2, Adcy4, Adcy7, Add2, Adgrb1, Adora2a, Adprm,
Adprs, Afap1l2, Afg1l, Afg2a, Ager, Agfg1, Agtpbp1, Agtr1b, Ahctf1, Ahdc1, Ahr, AI314180, AI413582, AI467606, AI506816, Aifm3, Aimp1, Aip, Aire, Airn, Akirin1, Akr1b1, Aldh3a2, Aldh5a1, Aldh7a1,
Alg5, Alkbh2, Alpl, Alyref2, Amdhd1, Amfr, Amigo3, Amph, Angptl2, Ankle1, Ankrd35, Ankrd44, Ankrd46, Ankrd52, Ankrd6, Ankrd60, Anp32b, Antxr1, Anxa5, Aox3, Ap1ar, Ap1m2, Ap4e1, Apba2, Apbb2,
Api5, Apln, Apmap, Apoo, Apoo-ps, App, Aqr, Arhgap23, Arhgap24, Arhgap26, Arhgap27os3, Arhgap39, Arhgdia, Arid3c, Arih2, Arl15, Arl2, Arl3, Arl8b, Armc5, Armc8, Armcx4, Arpc1a, Arpc3, Arrb1,
Asap2, Asb13, Asb6, Asf1a, Asph, Asxl1, Atad2b, Atg12, Atg16l1, Atg16l2, Atl1, Atmin, Atp10d, Atp5f1b, Atp5f1c, Atp5mc2, Atp5me, Atp5mj, Atp6v0c, Atp6v0c-ps2, Atp6v0e, Atp6v1c1, Atp6v1g2, Atp7a, Atp8b5,
Rad54l, Atxn1l, Atxn3, Atxn7l1, Atxn7l2, Auh, Aurkb, Auts2, AV051173, AW495222, AW554918, Axin1, Axin2, B230119M05Rik, B230208H11Rik, B230217O12Rik, B3galt4, B3glct, B3GNT1, B3gnt7, B430319G15Rik, B4galnt1, B4galt6, Bacc1, Bace1,
Bace2, Bahd1, Bak1, Bambi-ps1, Banf1, Batf3, Baz2a, BC003331, BC004004, BC017643, BC022687, BC026585, BC030867, BC037034, BC055324, BC065397, BC089491, Bcan, Bcdin3d, Bcl2l1, Bclaf3, Bcs1l, Bdh2, Becn1, Bend6,
Bend7, Bicd1, Bicdl2, Bin2, Bivm, Bmyc, Bnc2, Bnip3l, Bod1l, Bola3, Boll, Brd7, Brip1, Brwd3, Bsx, Btbd6, Btc, Btg1, Bud23, C1d, C1qbp, C1ql3, C1qtnf12, C1ra, C1rl,
C230035I16Rik, C330018D20Rik, C530005A16Rik, Ca13, Cab39, Cacfd1, Cachd1, Cad, Calb2, Calm1, Calu, Caly, Camk2d, Camsap2, Cap2, Capn1, Capn5, Caprin2, Card11, Carinh, Carm1, Catip, Catsper2, Catsper4, Cav1,
Cavin2, Cbfa2t2, Ccbe1, Ccdc121, Ccdc122, Ccdc125, Ccdc126, Ccdc138, Ccdc177, Ccdc182, Ccdc6, Ccdc85a, Ccdc85b, Ccdc90b, Ccdc9b, Ccnt1, Cct7, Cd200, Cd46, Cdan1, Cdc25b, Cdc7, Cdh11, Cdh13, Cdh22,
Cdipt, Cdk2, Cdkl1, Cdkl5, Cds1, Cebpa, Celf1, Celf5, Cemip2, Cenatac, Cenpc1, Cenps, Cenpw, Cep128, Cep152, Cep19, Cep20, Cep76, Cerk, Cers3, Cfap276, Cfap43, Cfap46, Cfap58, Cfap68,
Cfap96, Cgnl1, Cgref1, Cgrrf1, Chaf1b, Champ1, Chd1, Chd1l, Chd9, Chek2, Chlsn, Chmp1b2, Chordc1, Chpf2, Chrna7, Chst14, Chst3, Chst7, Chsy3, Ciao3, Cimip5, Ciz1, Clcn4, Clcn6, Cldn1,
Clic5, Clmp, Clu, Cmtm6, Cmya5, Cnih1, Cnih2, Cnnm1, Cnot3, Cntln, Cntnap1, Cntnap3, Coa5, Cog2, Cog4, Coil, Col16a1, Col27a1, Col4a4, Col6a2, Commd1, Comt, Comtd1, Cops5, Cops7b,
Cops8, Coro1b, Coro1c, Coro2b, Coxfa4, Coxfa4l3, Cpe, Cpeb3, Cplx2, Cplx3, Cpped1, Cpsf1, Cpz, Cracdl, Crbn, Crebbp, Crip2, Crisp2, Crispld2, Crls1, Crnde, Crtac1, Cryz, Csnk2a2, Csnk2b,
Cstf3, Ctc1, Ctdsp2, Ctnna1, Ctnna2, Ctsa, Cuedc1, Cuedc2, Cul5, Cxxc1, Cyb561d1, Ahrr, Cyren, D330050G23Rik, D5Ertd605e, D930032P07Rik, Dagla, Dapk1, Dapk2, Dbil5, Dbndd1, Dcaf10, Dclk1, Dcp1a, Dcun1d2,
Ddx18, Ddx20, Ddx21, Ddx41, Ddx46, Ddx47, Ddx51, Def6, Def8, Cr2, Defb36, Dele1, Dennd10, Dennd1b, Dennd6b, Det1, Dgat1, Dgcr6, Dhfr, Dhrs13, Dhrs4, Dhtkd1, Dhx15, Dhx16, Dhx33,
Dhx38, Dhx8, Dhx9, Dio3os, Dip2b, Diras2, Disp2, Dkk1, Dmac1, Dmac2, Dna2, Dnai1, Dnajc11, Dnajc13, Dnajc15, Dnajc2, Dnajc9, Dner, Dnlz, Dnm1, Dnmbp, Dock10, Dop1a, Dph3, Dph7,
Dpm1, Dpp8, Dpy19l1, Dpy19l4, Drc2, Drc4, Drd1, Drd4, Dstyk, Dtd1, Dtymk, Dubr, Dusp12, Dusp22, Dusp28, Dusp4, Dusp5, Dusp6, Dut, Dvl1, Dym, Dync1li2, E130018N17Rik, E230016M11Rik, E330013P04Rik,
Ebf1, Ebf2, Ecd, Ece2, Echdc2, Ecsit, Ect2l, Edar, Edaradd, Edc4, Edil3, Edn2, Ednra, Eef1a1, Eef2kmt, Eeig2, Efcab14, Efna1, Efna2, Efnb3, Ehd1, Ehd2, Eid2b, Eif2b4, Eif3c,
Eif3g, Eif3k, Eif4b, Eif4g2, Eif5b, Elac1, Elavl4, Elmo1, Elmod1, Elovl1, Elovl7, Emc1, Eml3, Enc1, Endov, Entpd6, Entpd7, Eogt, Ep300, Ep400, Epb41l4aos, Epb41l4b, Epdr1, Epha1, Epn2,
Eps8, Eps8l2, Erc2, Erfe, Eri2, Erlin2, Ermp1, Esco1, Espn, Ess2, Esyt1, Etf1, Etv1, Evc2, Exog, Exosc6, Exosc8, Ext2, Extl3, Ezh1, F730043M19Rik, Fa2h, Faap100, Fabp5, Fads1,
Fads6, Faf2, Fam124a, Fam133b, Fam149b, Fam171a1, Fam171a2, Fam199x, Fam20a, Fam217b, Fam220a, Fam222a, Fam241b, Fam3a, Fam3c, Fam43a, Fam53a, Fam89b, Fam98a, Fam98c, Fan1, Fanca, Farp1, Fas, Fbxl16,
Fbxo17, Fbxo3, Fbxo34, Fbxo38, Fbxo42, Fbxo44, Fbxo47, Fbxo6, Fbxo7, Fcho2, Fdxacb1, Ffar2, Fgd6, Fgf17, Fgf7, Fhip2a, Fibin, Fibp, Fignl1, Fip1l1, Fitm2, Fkbp1b, Flii, Flna, Flnb,
Flrt3, Flt3l, Fmc1, Fmnl3, Fntb, Fosl1, Foxa3, Foxd2, Foxj1, Foxred2, Fpgs, Frg1, Frmd4b, Frmd6, Fst, Fubp3, Fuca1, Fundc1, Fundc2, Fut1, Fuz, Fxn, Fxr2, Fyttd1, Fzd5,
Gaa, Gabra2, Gabra5, Galns, Galnt10, Galnt18, Galnt4, Gas1, Gask1a, Gata3un, Gata6, Gatad2a, Gatb, Gbe1, Gcat, Gchfr, Gclm, Gcn1, Gcnt4, Gcsh, Gdf11, Gdf7, Gdi1, Gemin4, Gemin6,
Gemin8, Gfm1, Gfod1, Gfra1, Ggct, Ggt7, Ghitm, Gimap8, Gja4, Gjb2, Gk, Glb1, Gle1, Gli2, Glmn, Glod4, Glra1, Gltp, Glul, Gm10549, Gm10584, Gm10684, Gm10941, Gm12359, Gm13031,
Gm13283, Gm13286, Gm15408, Gm15772, Gm16702, Gm16845, Gm18409, Gm20337, Gm20754, Gm3336, Gm5069, Gm5126, Gm6644, Gm6938, Gmfb, Gna14, Gnai3, Gnal, Gnas, Gngt2, Gnpda2, Golm2, Gorasp2, Gosr1, Got2,
Gpaa1, Gpank1, Gpha2, Gpi1, Gpr156, Gpr39, Gprc5b, Gprin3, Gps2, Gramd2b, Grb10, Greb1l, Gria4, Grik2, Grin1, Grin2a, Grin3a, Grk4, Grk5, Grm2, Gsg1l, Gstk1, Gstm1, Gstm4, Gstm6,
Gstp1, Gtf2a1l, Gtf2h2, Gulp1, Gys1, H13, H1f5, H1f9, H2ax, H2bc27, H4c1, H4c14, Hadha, Haspin, Haus2, Hbq1a, Hbq1b, Hcn1, Hcn3, Hdac6, Hddc3, Hdx, Heatr6, Hebp2, Hectd1,
Hexb, Heyl, Hhip, Hif1a, Hif1an, Hint1, Hint3, Hipk3, Hjurp, Hnrnpk, Hnrnpl, Hoatz, Homer3, Hoxa13, Hoxa5, Hoxd10, Hoxd9, Hpcal1, Hps1, Hs1bp3, Hs3st1, Hs3st5, Hs6st2, Hsd3b7, Hsh2d,
Hspa8, Hsph1, Htr7, Hus1, Idh3b, Idh3g, Idi1, Idua, Iffo1, Ifi30, Ifih1, Ift38, Ift43, Ift46, Igf2bp3, Igsf10, Igsf11, Ikbkg, Il10ra, Il11ra1, Il20ra, Il6, Ildr2, Ilk, Ing5,
Inpp5e, Inpp5k, Insc, Insr, Insyn2a, Insyn2b, Ints1, Ints10, Ints11, Ints12, Ints14, Ints15, Ipo7, Iqgap2, Irak1, Irak2, Irf9, Irs4, Isoc2b, Isy1, Itga10, Itga4, Itga8, Itga9, Itgb3,
Itih5, Itpa, Itpkb, Itpkc, Itpr2, Itsn1, Jcad, Jpt1, Jtb, Junb, Kansl1, Katnbl1, Kazn, Kcnc4, Kcnh4, Kcnj11, Kcnj6, Kcnk13, Kcnq1ot1, Kcnv1, Kctd18, Kctd6, Kctd7, Kctd8, Kdelr1,
Kdm1a, Kdm3b, Khdrbs3, Kif11, Kif23, Kin, Sco1, Kiz, Klf4, Klhl11, Klhl22, Klhl24, Klk8, Kmt2e, Kndc1, Krt83, Krtcap2, Kxd1, L3mbtl2, Lacc1, Lama1, Lamc3, Laptm4b, Lef1, Leprotl1,
Letm2, Lgals3bp, Lhfpl7, Liat1, Limch1, Limk2, Lims2, Lipa, Lix1, Lmbrd1, Lnx2, LOC100861615, Loxl1, Lpar1, Lpar3, Lpgat1, Lrp2, Lrp5, Lrpap1, Lrrc15, Lrrc20, Lrrc36, Lrrc3b, Lrrc47, Lrrc49,
Lrrc59, Lrrc7, Lrrc8c, Lrrtm1, Lrrtm3, Lrwd1, Lsm1, Lsm11, Lsm2, Lsm4, Lss, Ltn1, Lypd1, Lyrm9, Lysmd3, Mab21l2, Mad1l1, Malat1, Man2a2, Man2b2, Map3k20, Map4k5, Map7, Mapk14, Mapk1ip1l,
Mapk7, Mapk9, Mapkapk3, Mapkbp1, Mapt, Mars2, Marveld1, Marveld3, Mast1, Matcap2, Matn3, Matr3, Mbd4, Mbnl3, Mc1r, Mc3r, Mcam, Mcm6, Mcrip2, Mcrs1, Mctp1, Mdga1, Mdm2, Mdp1, Meaf6,
Med12l, Med13, Med15, Med21, Med23, Med4, Mei4, Meltf, Mettl17, Mettl22, Mettl5, Mfap3l, Mfhas1, Mfsd6l, Mfsd8, Mgat5b, Mical3, Micos13, Mid1ip1, Mien1, Mindy1, Mios, Mipep, Mir1199, Mir1247,
Mir135b, Mir199b, Mir3081, Mir449c, Mir503hg, Mir5122, Mir675, Mir718, Mis18a, Miso1, Misp, Mmaa, Mmgt2, Mmp14, Mmp2, Mnat1, Mnd1, Mns1, Mob1a, Mob3b, Morn2, Moxd1, Mpc2, Mpp7, Mpped2,
Mrap2, Mreg, Mri1, Mrm1, Mrm3, Mrpl10, Mrpl14, Mrpl23, Mrpl34, Mrpl37, Mrpl39, Mrpl9, Mrps16, Mrps18b, Mrps2, Mrps33, Mrps6, Ms4a19, Msantd1, Msl3l2, Msrb3, Msx2, Mt3, Mta2, Mtag2,
Mtdh, Mthfd1l, Mthfd2l, Mtif2, Mtmr6, Mtres1, Mtus1, Mtus2, Mybl1, Mybl2, Mydgf, Myh11, Myl6b, Myo6, Myocd, Myrf, Naa16, Naa20, Naa60, Naaa, Nabp1, Nabp2, Nae1, Naga, Nalcn,
Naprt, Narf, Nars1, Nat8f1, Nat8f4, Nbdy, Nbn, Ncbp3, Nck2, Nckipsd, Ndc80, Ndrg3, Ndrg4, Ndufa6, Ndufa8, Ndufab1, Ndufaf4, Ndufaf6, Ndufb10, Ndufb7, Ndufc1, Ndufs2, Necab1, Necab2, Necap1,
Necap2, Nek3, Nek4, Nek9, Nelfcd, Nell2, Nemp2, Nenf, Neu1, Nrf1, Nfe2l2, Nfkbie, Nfs1, Nhlrc1, Nhlrc3, Nifk, Nipsnap2, Nkd2, Nkg7, Nkiras2, Nle1, Nme1, Nme3, Nob1, Noc3l,
Noc4l, Nol11, Nol12, Nol7, Nol9, Nomo1, Nop10, Notum, Nox4, Npat, Npc1, Npepl1, Nptx2, Nqo2, Nr1h2, Nr2c1, Nr4a1, Tec, Nrep, Nrgn, Nrxn1, Nsfl1c, Nsg2, Nsl1, Nsmce1,
Nsmce4a, Nsun7, Ntrk2, Ntsr1, Nudt12, Nudt17, Nup88, Nus1, Nwd2, Nxph3, Ocrl, Ogdhl, Ogfr, Oma1, Onecut3, Ooep, Or52n4, Orc3, Osbpl1a, Osbpl7, Oser1, Osm, Otop1, Otos, Otud3,
Oxa1l, Oxct1, Oxnad1, Oxr1, P4ha1, Paip2, Palm, Pals2, Pard3, Park7, Parl, Parm1, Pcdh11x, Pcdha10, Pcdhb17, Pcdhb3, Pcdhga11, Pcdhga3, Pcdhga7, Pcdhga9, Pcdhgb6, Pcdhgb8, Pcdhgc3, Pced1a, Pcid2,
Pcnt, Pcnx1, Pcolce2, Pcp4, Pcsk7, Pcyox1l, Pdcd2, Pdcd5, Pde1c, Pdgfc, Pdgfd, Pdgfrl, Pdlim1, Pdrg1, Pds5a, Pds5b, Pdss2, Pdzd9, Peg10, Peg12, Pex11b, Pex6, Pfdn1, Pfdn5, Pfkl,
Pgam5, Pgap2, Pgghg, Pgrmc1, Phactr2, Phaf1, Phc2, Phf14, Phf21a, Phf23, Phf6, Phkg1, Phldb2, Phyh, Pid1, Pidd1, Pigc, Pigo, Pih1d1, Pik3c2b, Pik3ip1, Pik3r5, Pikfyve, Pim2, Pink1,
Pip4p2, Pir, Pja1, Pak1, Plcb1, Plcxd1, Pld2, Plek2, Plekha2, Plekha4, Plekhg1, Plpp4, Plpp5, Plpp6, Plscr1, Plxna1, Pmepa1, Pmpcb, Pnisr, Pnn, Pnpla2, Pnpla3, Pofut1, Pold3, Polm,
Polr1f, Polr1has, Polr2c, Polr2f, Polr2j, Polr2m, Polr3a, Polr3e, Polrmt, Pomk, Pot1a, Pot1b, Pou2af3, Pou2f1, Pou5f2, Ppa2, Ppara, Ppcs, Ppef2, Ppie, Ppif, Ppm1f, Ppm1h, Ppme1, Ppp1ca,
Ppp1r15a, Ppp1r3d, Ppp1r7, Ppp1r8, Ppp2cb, Ppp2r5b, Ppp6r1, Prdm1, Prdm8, Prep, Prickle2, Prim2, Prima1, Primpol, Prkaa1, Prkag1, Prkag3, Prkcd, Prkcq, Prmt3, Prob1, Prodh2, Prpf18, Prpf40b, Prr13,
Prr14, Prr3, Prrc2c, Prrg4, Prss41, Prss48, Prss50, Prxl2a, Prxl2c, Psg16, Psmc3, Psmd11, Psmd6, Psmd7, Psmf1, Psmg3, Pstk, Ptchd4, Ptgs2os, Pthlh, Ptpn20, Ptpn7, Ptpn9, Ptprb, Ptprd,
Ptpre, Ptprm, Ptpro, Ptpru, Ptprv, Pvalb, Pvr, Pvt1, Pwwp2a, Pwwp3a, Pxn, Pxylp1, R3hcc1, R3hcc1l, Rab10os, Rab12, Rab29, Rab2b, Rab32, Rab42, Rab5if, Rabggta, Rabl2, Rad51c, Rad51d,
Rad9b, Raet1a, Rai1, Rai14, Rai2, Ralgapb, Rapgef1, Rarres1, Rars1, Rars2, Rasal3, Rasgef1c, Rasl11a, Rasl11b, Rasl2-9, Raver2, Rbbp4, Rbl1, Rbm17, Rbm19, Rbm42, Rbm43, Rbm45, Rbm48, Rbpjl,
Rcc1, Rcc2, Rdh10, Rdh11, Rdh14, Relt, Renbp, Retreg1, Retreg2, Rex1bd, Rfc2, Rfc3, Rffl, Rflnb, Rgcc, Rgs19, Rgs2, Rgs6, Rgs9, Rhbdd2, Rhot1, Ric8a, Rint1, Rnasek, Rnasel,
Rnd1, Rnd3, Rnf14, Rnf141, Rnf144a, Rnf150, Rnf215, Rnf216, Rnf6, Rnpepl1, Ro60, Rogdi, Romo1, Ror2, Ror1, Rpa1, Rpap3, Rpgr, Rpia, Rpl10a, Rpl11, Rpl13, Rpl18a, Rpl22l1, Rpl26, Rpl27,
Rpl32, Rpl36, Rpl36a, Rpl5, Rplp0, Rpp14, Rprm, Rps15, Rps17, Rps20, Rps3a1, Rps4l, Rps5, Rrp1, Rrs1, Rsad1, Rsbn1, Rsf1, Rsph9, Rsrp1, Rtbdn, Rtca, Rubcn, Rubcnl, Rufy2,
Runx1t1, Rusc2, Rwdd3, Ryr2, S100a6, S1pr1, Saal1, Samd10, Sap30, Sar1b, Sass6, Sat1, Sbk2, Scaf8, Scamp2, Scap, Scaper, Scara5, Scarb1, Scarb2, Scg3, Scly, Scmh1, Scn3a, Scn8a,
Scpep1, Scrn2, Scrt1, Scx, Sdad1, Sdc4, Sec24b, Sec24d, Selenom, Sema3g, Senp1, Senp7, Septin12, Serinc3, Sertad4b, Setd6, Sez6l, Aig1, Sf3a3, Sf3b2, Sfn, Sfxn3, Sgce, Sgcz, Sgsm1, Sh3bp2,
Sh3bp5, Sh3gl1, Sh3gl2, Shb, Shcbp1, Shf, Shisa2, Shroom1, Sin3b, Sipa1, Six1, Skic8, Slain2, Slc16a1, Slc16a2, Slc19a1, Slc1a1, Slc22a4, Slc25a12, Gda, Slc25a29, Slc25a37, Slc25a38, Slc25a4, Slc26a6,
Slc29a3, Slc2a1, Slc30a5, Slc30a9, Slc35e4, Slc35f1, Slc36a1, Slc37a1, Slc39a9, Slc43a3, Slc44a5, Slc46a3, Slc48a1, Slc4a7, Slc4a8, Slc50a1, Slc52a3, Slc5a3, Slc60a2-ps1, Slc68a1, Slc6a17, Slc75a1, Slc8b1, Slc9a1, Slc9d1,
Slx1b, Smap2, Smarcc2, Smarcd2, Smim1, Smim12, Smim8, Smo, Smpd1, Smpd2, Smpdl3b, Smyd3, Snapin, Sncb, Snhg11, Snhg15, Snhg17, Snhg20, Snhg26, Snhg7, Snora61, Snord32a, Snord42b, Snrnp27, Snrpc,
Snrpd1, Sntg2, Snupn, Snx1, Snx11, Snx13, Snx15, Snx16, Snx18, Snx33, Soat1, Sorcs2, Sorl1, Sowaha, Spag1, Spag6, Spart, Spata18, Spata2l, Spata33, Spats1, Spef2, Spg7, Sphkap, Spin4,
Spns1, Spock1, Spred2, Spry2, Spry4, Sra1, Srf, Srgap3, Srp14, Srp9, Srsf5, Srsf9, Srxn1, Ssbp4, Ssr4, Sstr4, St6gal1, St6galnac3, St6galnac5, Stag1, Stam, Stamos, Stard6, Stat1, Stat6,
Stau2, Steap1, Stip1, Stk4, Stk40, Stmp1, Stoml1, Stoml2, Strn3, Suclg2, Sufu, Sulf2, Sult5a1, Sumo1, Susd5, Susd6, Svop, Swi5, Syap1, Sybu, Sycp2, Syf2, Syn3, Syngr1, Synm,
Sys1, Syt17, Syt7, Sytl1, Szrd1, Tab1, Taco1, Tada2b, Taf1b, Taf1c, Taf6l, Tafa2, Tafa3, Tal2, Tamm41, Tap2, Tapbp, Tbc1d2, Tbc1d4, Tbc1d9, Tbc1d9b, Tbpl1, Tbrg4, Tbx3, Tbx3os2,
Tc2n, Tcam1, Tcf25, Tcf7l2, Tchp, Tdrd12, Tdrkh, Tekt5, Tesk1, Tex19.1, Tfam, Tfap2a, Tfap2c, Tfcp2l1, Tfeb, Tfip11, Tgm2, Thra, Thrb, Thtpa, Thumpd1, Thumpd2, Thy1, Tifa, Tigd2,
Timmdc1, Timp2, Tlcd2, Tle3, Tll2, Tlr6, Tmbim4, Tmc7, Tmed4, Tmem106c, Tmem123, Tmem126a, Tmem129, Tmem132e, Tmem134, Tmem14a, Tmem150a, Tmem151b, Tmem191, Tmem200a, Tmem201, Tmem230, Tmem26, Tmem37, Tmem44,
Tmem53, Tmem59, Tmem82, Tmem94, Tmod1, Tmod4, Tmppe, Tmsb4x, Tmub2, Tnfaip3, Tnfrsf11a, Tnfrsf21, Tnfsf9, Tnpo1, Tnr, Tns3, Togaram1, Tomm20l, Tomm22, Tomm5, Topbp1, Tor1aip1, Tpcn2, Tpd52l1, Tph2,
Tpm1, Tppp3, Tprkb, Tra2b, Traf4, Traf6, Traf7, Trappc5, Trappc6a, Trav3-3, Trex1, Trhde, Trim14, Trim69, Trim9, Trip6, Trmt6, Trmu, Tro, Trp53cor1, Trp53i11, Trpc3, Trpc4ap, Trpc6, Trpm3,
Trrap, Tsc22d3, Tsen54, Tsfm, Tspan6, Tspan7, Tspan9, Tspyl2, Tspyl3, Tstd3, Ttc32, Ttc34, Ttc5, Ttc7b, Ttc9b, Ttll13, Ttll4, Ttll6, Ttpal, Ttyh1, Tuba1c, Tubgcp3, Tug1, Tulp3, Twsg1,
Txndc16, Txnl1, Tyk2, Tyw2, Ubap1, Ube2e3, Ube2g2, Ube2i, Ube2o, Ube2ql1, Ube2w, Ube3d, Ubqln4, Ubr2, Ubr7, Uchl5, Ucp1, Uggt2, Uimc1, Ulk3, Unc45a, Unc50, Unc5b, Unc5c, Unc5d,
Unc79, Uqcc2, Uqcc5, Uqcrc1, Uqcrc2, Uqcrq, Usp2, Usp42, Usp9x, Utp25, Utp6, Vaultrc5, Vcan, Vcl, Vcpip1, Vkorc1, Vldlr, Vps18, Vps35l, Vps36, Vps37d, Vps4a, Vps4b, Vsir, Vstm2b,
Vstm4, Vstm5, Vta1, Washc3, Wdr18, Wdr41, Wdr45b, Wdr46, Wdr70, Wdr81, Wdr89, Wfdc10, Wif1, Wipf2, Wnt9b, Wrap53, Wrnip1, Xkr5, Xpo4, Xtbd1, Xylb, Yae1d1, Ydjc, Yipf1, Yju2b,
Ythdf2, Ywhah, Zbed5-ps, Zbtb11, Zbtb14, Zbtb33, Zbtb39, Zc3h10, Zc3h12a, Zc3h13, Zc3h14, Zc3h18, Zc3h7a, Zcchc18, Zcchc4, Zcwpw1, Zdhhc18, Zeb2, Zfc3h1, Zfp113, Zfp143, Zfp148, Zfp157, Zfp2, Zfp212,
Zfp251, Zfp28, Zfp280b, Zfp282, Zfp319, Zfp341, Zfp346, Zfp398, Zfp41, Zfp418, Zfp449, Zfp488, Zfp503, Zfp553, Zfp558, Zfp560, Zfp593, Zfp595, Zfp598, Zfp60, Zfp61, Zfp619, Zfp637, Zfp638, Zfp639,
Zfp647, Zfp688, Zfp712, Zfp746, Zfp747, Zfp78, Zfp783, Zfp786, Zfp872, Zfp90, Zfp94, Zfpm2, Zfx, Zfyve26, Zgpat, Zkscan14, Zkscan2, Zmym1, Zmynd15, Zrsr2-ps1, Zscan21, Zswim8, Zzz3

Gene set: CTCF limb mm9
